# T NK NODE1604

Organism: Homo sapiens
Source: SignatureDB (Staudt laboratory)

Genes (21):
- CCL5
- CD2
- CD247
- CD3D
- CD3G
- CD7
- CTSW
- FCMR
- GNLY
- GZMH
- IL23A
- IL7R
- LAT
- LCK
- PRF1
- PRSS1
- SH2D1A
- TARP
- TRAJ17
- XCL2
- ZAP70
